GO term: negative regulation of cytoplasmic translation
Species: Sus scrofa
Database: Gene Ontology annotations
Description: Any process that stops, prevents or reduces the frequency, rate or extent of cytoplasmic translation.
Identifier: GO:2000766
Parent terms: is a negative regulation of translation; is a regulation of cytoplasmic translation
Regulates: negatively regulates cytoplasmic translation
Child terms with annotated genes: cytosolic ribosome hibernation (3)
Aspect: biological process
Evidence codes: IBA biological aspect of ancestor; IEA electronic annotation

Genes annotated directly (3):
- CPEB2 (cytoplasmic polyadenylation element binding protein 2): involved in, IBA; IEA
- CPEB3 (cytoplasmic polyadenylation element binding protein 3): involved in, IBA
- CPEB4 (cytoplasmic polyadenylation element binding protein 4): involved in, IBA

Genes annotated directly: involved in, IEA (4):
ALKBH3, NMNAT2, PARP16, UNK

Further genes annotated to more specific terms (3):
DAP, DAPL1, SERBP1
